# tubular aggregate myopathy 2

Organism: Xenopus laevis
Source: Alliance of Genome Resources disease annotations
Evidence codes: IEA electronic annotation

A myopathy that is characterized by the presence of tubular aggregates in myofibrils and has material basis in heterozygous mutation in the ORAI1 gene on chromosome 12q24.

Associated genes (2):
- orai2.L (ORAI calcium release-activated calcium modulator 2 L homeolog): implicated via orthology, IEA based on ORAI1 (Hsa)
- orai2.S (ORAI calcium release-activated calcium modulator 2 S homeolog): implicated via orthology, IEA based on ORAI1 (Hsa)

Identifier: DOID:0080686
Synonyms: TAM2
Parent terms: is a autosomal dominant disease; is a Tubular Aggregate Myopathies
